# gbf1

Organism: Homo sapiens
Source: Harmonizome dataset GeneRIF Biological Term Annotations
Set type: biological term
Association: gene-biological term associations from literature-supported statements describing functions of genes
Measurement: association by literature curation

golgi brefeldin A resistant guanine nucleotide exchange factor 1. This gene encodes a member of the Sec7 domain family. The encoded protein is a guanine nucleotide exchange factor that regulates the recruitment of proteins to membranes by mediating GDP to GTP exchange. The encoded protein is localized to the Golgi apparatus and plays a role in vesicular trafficking by activating ADP ribosylation factor 1. The encoded protein has also been identified as an important host factor for viral replication. Multiple transcript variants have been observed for this gene. [provided by RefSeq, Dec 2010] (NCBI Entrez Gene Database, 8729)

Genes (13):
ARF1, ARFGEF1, ARFGEF2, CEBPB, GBF1, IL1A, IL6, IRF9, PI4KA, PI4KB, PNPLA2, PTGES2, RAB1B
